Organism: Rattus norvegicus
Source: Gene Ontology annotations
Aspect: biological process
Evidence codes: ISO sequence orthology

Genes annotated directly (2):
- Fgf10 (fibroblast growth factor 10): acts upstream of or within, ISO
- Fgfr2 (fibroblast growth factor receptor 2): acts upstream of or within, ISO

GO term: branch elongation involved in salivary gland morphogenesis
The differential growth of the salivary branches along their axis, resulting in the growth of a branch.
Identifier: GO:0060667
Parent terms: is a branch elongation of an epithelium; part of branching involved in salivary gland morphogenesis
